PD224755
Homo sapiens, Probes & Drugs

Targets (4):
- BIRC2 (baculoviral IAP repeat containing 2): biochemical pActivity 6.82
- BIRC7 (baculoviral IAP repeat containing 7): covalent; biochemical pActivity 6.25
- BIRC3 (baculoviral IAP repeat containing 3): biochemical pActivity 6.29
- XIAP (X-linked inhibitor of apoptosis): biochemical pActivity 5.7
